Base excision repair
Homo sapiens, miEAA, KEGG mature

microRNAs (699):
hsa-let-7a-2-3p, hsa-let-7a-5p, hsa-let-7b-5p, hsa-let-7c-5p, hsa-let-7d-5p, hsa-let-7e-5p, hsa-let-7f-5p, hsa-let-7g-3p, hsa-let-7g-5p, hsa-let-7i-5p, hsa-miR-1-3p, hsa-miR-100-5p, hsa-miR-103a-3p, hsa-miR-106a-3p, hsa-miR-106a-5p, hsa-miR-106b-5p, hsa-miR-107, hsa-miR-10b-3p, hsa-miR-1178-5p, hsa-miR-1179, hsa-miR-1183, hsa-miR-1197, hsa-miR-1200, hsa-miR-1207-3p, hsa-miR-1207-5p,
hsa-miR-122-3p, hsa-miR-122-5p, hsa-miR-1225-3p, hsa-miR-1225-5p, hsa-miR-1226-3p, hsa-miR-1226-5p, hsa-miR-1229-3p, hsa-miR-1229-5p, hsa-miR-1231, hsa-miR-1233-5p, hsa-miR-1236-3p, hsa-miR-1237-3p, hsa-miR-124-3p, hsa-miR-1245a, hsa-miR-1245b-3p, hsa-miR-1247-3p, hsa-miR-1248, hsa-miR-1251-5p, hsa-miR-1252-3p, hsa-miR-1252-5p, hsa-miR-1253, hsa-miR-125a-3p, hsa-miR-125a-5p, hsa-miR-125b-2-3p, hsa-miR-125b-5p,
hsa-miR-1260b, hsa-miR-1266-5p, hsa-miR-1271-5p, hsa-miR-1273h-3p, hsa-miR-1275, hsa-miR-1276, hsa-miR-1277-5p, hsa-miR-1279, hsa-miR-128-3p, hsa-miR-1281, hsa-miR-1285-3p, hsa-miR-129-1-3p, hsa-miR-129-2-3p, hsa-miR-129-5p, hsa-miR-1293, hsa-miR-1294, hsa-miR-1296-3p, hsa-miR-1301-3p, hsa-miR-1303, hsa-miR-1304-3p, hsa-miR-1304-5p, hsa-miR-1307-3p, hsa-miR-130a-3p, hsa-miR-130b-3p, hsa-miR-130b-5p,
hsa-miR-1321, hsa-miR-1324, hsa-miR-134-3p, hsa-miR-135a-3p, hsa-miR-136-5p, hsa-miR-140-5p, hsa-miR-141-5p, hsa-miR-142-3p, hsa-miR-142-5p, hsa-miR-143-5p, hsa-miR-145-3p, hsa-miR-146a-5p, hsa-miR-146b-5p, hsa-miR-148a-3p, hsa-miR-148b-3p, hsa-miR-149-3p, hsa-miR-149-5p, hsa-miR-150-5p, hsa-miR-153-3p, hsa-miR-155-5p, hsa-miR-15a-5p, hsa-miR-15b-5p, hsa-miR-16-1-3p, hsa-miR-16-5p, hsa-miR-17-5p,
hsa-miR-181b-5p, hsa-miR-181d-5p, hsa-miR-182-5p, hsa-miR-1827, hsa-miR-183-5p, hsa-miR-185-5p, hsa-miR-186-3p, hsa-miR-186-5p, hsa-miR-18a-3p, hsa-miR-18a-5p, hsa-miR-1909-3p, hsa-miR-190a-3p, hsa-miR-191-3p, hsa-miR-1910-3p, hsa-miR-1911-3p, hsa-miR-1911-5p, hsa-miR-1913, hsa-miR-1914-3p, hsa-miR-1914-5p, hsa-miR-1915-3p, hsa-miR-192-5p, hsa-miR-193a-3p, hsa-miR-193b-3p, hsa-miR-193b-5p, hsa-miR-195-5p,
hsa-miR-196a-3p, hsa-miR-196a-5p, hsa-miR-196b-5p, hsa-miR-1976, hsa-miR-199a-5p, hsa-miR-19a-3p, hsa-miR-19b-3p, hsa-miR-200a-3p, hsa-miR-202-3p, hsa-miR-204-3p, hsa-miR-205-5p, hsa-miR-20a-3p, hsa-miR-20a-5p, hsa-miR-20b-5p, hsa-miR-21-5p, hsa-miR-2114-3p, hsa-miR-2115-5p, hsa-miR-2116-3p, hsa-miR-212-5p, hsa-miR-215-5p, hsa-miR-216a-3p, hsa-miR-216b-5p, hsa-miR-218-5p, hsa-miR-219a-1-3p, hsa-miR-219a-2-3p,
hsa-miR-219b-3p, hsa-miR-22-3p, hsa-miR-221-5p, hsa-miR-222-3p, hsa-miR-222-5p, hsa-miR-223-3p, hsa-miR-2392, hsa-miR-24-3p, hsa-miR-2467-3p, hsa-miR-26a-5p, hsa-miR-26b-5p, hsa-miR-27a-3p, hsa-miR-27a-5p, hsa-miR-27b-3p, hsa-miR-28-5p, hsa-miR-2909, hsa-miR-298, hsa-miR-299-5p, hsa-miR-29a-3p, hsa-miR-29a-5p, hsa-miR-29b-3p, hsa-miR-29c-3p, hsa-miR-301a-3p, hsa-miR-301b-3p, hsa-miR-302a-3p,
hsa-miR-302b-3p, hsa-miR-302b-5p, hsa-miR-302c-3p, hsa-miR-302d-3p, hsa-miR-302d-5p, hsa-miR-302e, hsa-miR-3074-5p, hsa-miR-30a-5p, hsa-miR-30b-5p, hsa-miR-31-5p, hsa-miR-3120-5p, hsa-miR-3122, hsa-miR-3123, hsa-miR-3128, hsa-miR-3135b, hsa-miR-3145-3p, hsa-miR-3148, hsa-miR-3152-3p, hsa-miR-3153, hsa-miR-3154, hsa-miR-3155a, hsa-miR-3155b, hsa-miR-3156-3p, hsa-miR-3157-5p, hsa-miR-3160-5p,
hsa-miR-3162-5p, hsa-miR-3166, hsa-miR-3169, hsa-miR-3170, hsa-miR-3174, hsa-miR-3175, hsa-miR-3177-5p, hsa-miR-3179, hsa-miR-3184-3p, hsa-miR-3184-5p, hsa-miR-3185, hsa-miR-3187-3p, hsa-miR-3187-5p, hsa-miR-3189-3p, hsa-miR-3190-3p, hsa-miR-3192-3p, hsa-miR-3192-5p, hsa-miR-320a-3p, hsa-miR-324-3p, hsa-miR-324-5p, hsa-miR-328-3p, hsa-miR-331-5p, hsa-miR-335-5p, hsa-miR-339-5p, hsa-miR-33a-3p,
hsa-miR-346, hsa-miR-34a-5p, hsa-miR-34b-3p, hsa-miR-34c-5p, hsa-miR-3529-5p, hsa-miR-3605-5p, hsa-miR-3609, hsa-miR-3612, hsa-miR-3614-5p, hsa-miR-3646, hsa-miR-3652, hsa-miR-365a-5p, hsa-miR-365b-5p, hsa-miR-3663-5p, hsa-miR-3664-3p, hsa-miR-3664-5p, hsa-miR-3666, hsa-miR-3671, hsa-miR-3677-5p, hsa-miR-3680-3p, hsa-miR-3681-3p, hsa-miR-3682-5p, hsa-miR-371a-5p, hsa-miR-371b-5p, hsa-miR-372-3p,
hsa-miR-372-5p, hsa-miR-373-3p, hsa-miR-373-5p, hsa-miR-374c-3p, hsa-miR-375-3p, hsa-miR-376a-5p, hsa-miR-377-5p, hsa-miR-378a-5p, hsa-miR-379-5p, hsa-miR-3913-5p, hsa-miR-3920, hsa-miR-3925-3p, hsa-miR-3925-5p, hsa-miR-3927-3p, hsa-miR-3929, hsa-miR-3934-3p, hsa-miR-3934-5p, hsa-miR-3936, hsa-miR-3943, hsa-miR-3945, hsa-miR-3973, hsa-miR-3976, hsa-miR-423-5p, hsa-miR-424-5p, hsa-miR-4251,
hsa-miR-4252, hsa-miR-4253, hsa-miR-4257, hsa-miR-4265, hsa-miR-4267, hsa-miR-4268, hsa-miR-4275, hsa-miR-4278, hsa-miR-4284, hsa-miR-4288, hsa-miR-4289, hsa-miR-4293, hsa-miR-4295, hsa-miR-4296, hsa-miR-4301, hsa-miR-4307, hsa-miR-4311, hsa-miR-4314, hsa-miR-4320, hsa-miR-4322, hsa-miR-4323, hsa-miR-4324, hsa-miR-4330, hsa-miR-4421, hsa-miR-4422,
hsa-miR-4424, hsa-miR-4427, hsa-miR-4430, hsa-miR-4432, hsa-miR-4433b-3p, hsa-miR-4434, hsa-miR-4435, hsa-miR-4436a, hsa-miR-4436b-3p, hsa-miR-4438, hsa-miR-4447, hsa-miR-4448, hsa-miR-4451, hsa-miR-4455, hsa-miR-4457, hsa-miR-4458, hsa-miR-4460, hsa-miR-4472, hsa-miR-4475, hsa-miR-4478, hsa-miR-4481, hsa-miR-4483, hsa-miR-4485-5p, hsa-miR-449a, hsa-miR-449b-5p,
hsa-miR-4500, hsa-miR-4505, hsa-miR-4509, hsa-miR-450a-1-3p, hsa-miR-450b-5p, hsa-miR-4515, hsa-miR-4516, hsa-miR-4518, hsa-miR-451b, hsa-miR-452-3p, hsa-miR-4522, hsa-miR-4525, hsa-miR-4530, hsa-miR-4536-5p, hsa-miR-454-3p, hsa-miR-455-3p, hsa-miR-4632-5p, hsa-miR-4635, hsa-miR-4637, hsa-miR-4638-5p, hsa-miR-4639-3p, hsa-miR-4642, hsa-miR-4645-5p, hsa-miR-4646-5p, hsa-miR-4649-3p,
hsa-miR-4650-3p, hsa-miR-4651, hsa-miR-4662a-3p, hsa-miR-4665-5p, hsa-miR-4668-5p, hsa-miR-4670-3p, hsa-miR-4673, hsa-miR-4676-5p, hsa-miR-4678, hsa-miR-4682, hsa-miR-4686, hsa-miR-4687-5p, hsa-miR-4688, hsa-miR-4691-5p, hsa-miR-4693-3p, hsa-miR-4696, hsa-miR-4699-3p, hsa-miR-4701-5p, hsa-miR-4707-3p, hsa-miR-4709-3p, hsa-miR-4710, hsa-miR-4712-3p, hsa-miR-4713-5p, hsa-miR-4716-5p, hsa-miR-4720-5p,
hsa-miR-4722-3p, hsa-miR-4722-5p, hsa-miR-4723-5p, hsa-miR-4726-3p, hsa-miR-4727-3p, hsa-miR-4728-3p, hsa-miR-4728-5p, hsa-miR-4731-5p, hsa-miR-4733-3p, hsa-miR-4739, hsa-miR-4742-5p, hsa-miR-4744, hsa-miR-4745-5p, hsa-miR-4752, hsa-miR-4753-5p, hsa-miR-4755-3p, hsa-miR-4756-3p, hsa-miR-4756-5p, hsa-miR-4757-5p, hsa-miR-4760-5p, hsa-miR-4761-3p, hsa-miR-4762-3p, hsa-miR-4763-3p, hsa-miR-4768-3p, hsa-miR-4771,
hsa-miR-4772-3p, hsa-miR-4775, hsa-miR-4778-3p, hsa-miR-4779, hsa-miR-4781-3p, hsa-miR-4786-3p, hsa-miR-4790-5p, hsa-miR-4793-5p, hsa-miR-4795-5p, hsa-miR-4798-5p, hsa-miR-4799-3p, hsa-miR-4799-5p, hsa-miR-484, hsa-miR-485-5p, hsa-miR-486-3p, hsa-miR-486-5p, hsa-miR-488-5p, hsa-miR-493-5p, hsa-miR-497-5p, hsa-miR-499b-5p, hsa-miR-5000-3p, hsa-miR-5002-5p, hsa-miR-500a-5p, hsa-miR-501-5p, hsa-miR-5010-5p,
hsa-miR-5011-5p, hsa-miR-504-3p, hsa-miR-507, hsa-miR-5087, hsa-miR-5089-5p, hsa-miR-5092, hsa-miR-512-3p, hsa-miR-513b-5p, hsa-miR-515-5p, hsa-miR-517-5p, hsa-miR-5189-5p, hsa-miR-5192, hsa-miR-5193, hsa-miR-5194, hsa-miR-5196-3p, hsa-miR-519a-3p, hsa-miR-519b-3p, hsa-miR-519c-3p, hsa-miR-519d-3p, hsa-miR-519e-5p, hsa-miR-520a-3p, hsa-miR-520b-3p, hsa-miR-520c-3p, hsa-miR-520d-3p, hsa-miR-520e-3p,
hsa-miR-520g-3p, hsa-miR-520h, hsa-miR-526b-3p, hsa-miR-526b-5p, hsa-miR-532-3p, hsa-miR-542-3p, hsa-miR-544b, hsa-miR-548a-3p, hsa-miR-548ae-3p, hsa-miR-548ag, hsa-miR-548ah-3p, hsa-miR-548ah-5p, hsa-miR-548ai, hsa-miR-548aj-3p, hsa-miR-548am-3p, hsa-miR-548aq-3p, hsa-miR-548ar-3p, hsa-miR-548av-3p, hsa-miR-548av-5p, hsa-miR-548az-3p, hsa-miR-548ba, hsa-miR-548e-3p, hsa-miR-548f-3p, hsa-miR-548g-3p, hsa-miR-548j-3p,
hsa-miR-548k, hsa-miR-548m, hsa-miR-548n, hsa-miR-548s, hsa-miR-548u, hsa-miR-548x-3p, hsa-miR-555, hsa-miR-557, hsa-miR-5580-3p, hsa-miR-5580-5p, hsa-miR-5588-5p, hsa-miR-5589-5p, hsa-miR-5590-3p, hsa-miR-5681b, hsa-miR-5692a, hsa-miR-5694, hsa-miR-5698, hsa-miR-5699-3p, hsa-miR-570-5p, hsa-miR-5700, hsa-miR-5703, hsa-miR-571, hsa-miR-574-5p, hsa-miR-575, hsa-miR-577,
hsa-miR-5787, hsa-miR-580-3p, hsa-miR-583, hsa-miR-588, hsa-miR-589-3p, hsa-miR-595, hsa-miR-596, hsa-miR-597-3p, hsa-miR-597-5p, hsa-miR-6072, hsa-miR-6073, hsa-miR-6076, hsa-miR-6077, hsa-miR-6079, hsa-miR-608, hsa-miR-6086, hsa-miR-609, hsa-miR-610, hsa-miR-612, hsa-miR-6124, hsa-miR-6131, hsa-miR-6134, hsa-miR-615-3p, hsa-miR-616-5p, hsa-miR-617,
hsa-miR-619-3p, hsa-miR-619-5p, hsa-miR-624-3p, hsa-miR-625-5p, hsa-miR-628-5p, hsa-miR-630, hsa-miR-632, hsa-miR-634, hsa-miR-640, hsa-miR-642a-3p, hsa-miR-642b-3p, hsa-miR-648, hsa-miR-6499-3p, hsa-miR-650, hsa-miR-6500-3p, hsa-miR-6504-3p, hsa-miR-6505-3p, hsa-miR-6506-5p, hsa-miR-6507-3p, hsa-miR-651-3p, hsa-miR-6510-3p, hsa-miR-6511a-5p, hsa-miR-6513-5p, hsa-miR-6515-3p, hsa-miR-6516-5p,
hsa-miR-652-3p, hsa-miR-660-3p, hsa-miR-661, hsa-miR-665, hsa-miR-670-3p, hsa-miR-671-5p, hsa-miR-6719-3p, hsa-miR-6721-5p, hsa-miR-6722-3p, hsa-miR-6727-3p, hsa-miR-6731-5p, hsa-miR-6733-5p, hsa-miR-6734-5p, hsa-miR-6735-5p, hsa-miR-6736-3p, hsa-miR-6738-5p, hsa-miR-6739-5p, hsa-miR-6741-3p, hsa-miR-6743-5p, hsa-miR-6744-3p, hsa-miR-6746-5p, hsa-miR-6747-3p, hsa-miR-6748-3p, hsa-miR-6749-3p, hsa-miR-6753-5p,
hsa-miR-6760-5p, hsa-miR-6764-5p, hsa-miR-6765-5p, hsa-miR-6768-3p, hsa-miR-6769a-3p, hsa-miR-6770-5p, hsa-miR-6771-5p, hsa-miR-6772-3p, hsa-miR-6772-5p, hsa-miR-6776-5p, hsa-miR-6778-3p, hsa-miR-6778-5p, hsa-miR-6779-3p, hsa-miR-6780b-3p, hsa-miR-6782-5p, hsa-miR-6783-5p, hsa-miR-6785-5p, hsa-miR-6787-3p, hsa-miR-6789-5p, hsa-miR-6790-3p, hsa-miR-6791-3p, hsa-miR-6792-3p, hsa-miR-6797-3p, hsa-miR-6798-5p, hsa-miR-6800-3p,
hsa-miR-6804-5p, hsa-miR-6805-5p, hsa-miR-6807-5p, hsa-miR-6808-5p, hsa-miR-6809-5p, hsa-miR-6815-5p, hsa-miR-6821-3p, hsa-miR-6823-3p, hsa-miR-6824-5p, hsa-miR-6825-5p, hsa-miR-6828-5p, hsa-miR-6829-3p, hsa-miR-6831-5p, hsa-miR-6832-5p, hsa-miR-6833-5p, hsa-miR-6834-5p, hsa-miR-6835-3p, hsa-miR-6838-5p, hsa-miR-6840-3p, hsa-miR-6843-3p, hsa-miR-6845-3p, hsa-miR-6846-5p, hsa-miR-6847-3p, hsa-miR-6848-3p, hsa-miR-6848-5p,
hsa-miR-6849-3p, hsa-miR-6854-5p, hsa-miR-6855-5p, hsa-miR-6860, hsa-miR-6862-5p, hsa-miR-6865-5p, hsa-miR-6866-5p, hsa-miR-6867-5p, hsa-miR-6868-3p, hsa-miR-6870-3p, hsa-miR-6870-5p, hsa-miR-6878-3p, hsa-miR-6878-5p, hsa-miR-6879-5p, hsa-miR-6881-3p, hsa-miR-6883-5p, hsa-miR-6884-5p, hsa-miR-6888-3p, hsa-miR-6888-5p, hsa-miR-6890-3p, hsa-miR-6890-5p, hsa-miR-6891-3p, hsa-miR-6893-5p, hsa-miR-6894-5p, hsa-miR-7-5p,
hsa-miR-708-5p, hsa-miR-7106-5p, hsa-miR-7110-3p, hsa-miR-7111-5p, hsa-miR-7151-3p, hsa-miR-7152-5p, hsa-miR-7153-5p, hsa-miR-7160-5p, hsa-miR-7161-5p, hsa-miR-7162-3p, hsa-miR-744-5p, hsa-miR-759, hsa-miR-764, hsa-miR-765, hsa-miR-766-3p, hsa-miR-7843-5p, hsa-miR-7851-3p, hsa-miR-7854-3p, hsa-miR-7855-5p, hsa-miR-7977, hsa-miR-8054, hsa-miR-8055, hsa-miR-8061, hsa-miR-8062, hsa-miR-8069,
hsa-miR-8073, hsa-miR-8078, hsa-miR-8079, hsa-miR-8084, hsa-miR-8085, hsa-miR-8087, hsa-miR-874-3p, hsa-miR-877-3p, hsa-miR-877-5p, hsa-miR-885-3p, hsa-miR-885-5p, hsa-miR-891b, hsa-miR-922, hsa-miR-92a-3p, hsa-miR-92b-3p, hsa-miR-93-3p, hsa-miR-93-5p, hsa-miR-935, hsa-miR-939-3p, hsa-miR-940, hsa-miR-942-5p, hsa-miR-96-5p, hsa-miR-98-5p, hsa-miR-99a-5p
